MDM2/MDM4 family protein binding
Macaca mulatta, Gene Ontology annotations

Binding to a member of the MDM2/MDM4 protein family, comprising negative regulators of p53.

Identifier: GO:0097371
Parent terms: is a protein binding
Aspect: molecular function
Evidence codes: IEA electronic annotation

Genes annotated directly: enables, IEA (9):
RFWD3, MARCHF7, TP53, TP63, RPS20, TP73, PSME3, RPS15, CDK5RAP3
